Organism: Homo sapiens
Source: Enrichr library Jensen TISSUES
Set type: genes or proteins expressed in a tissue or cell type
Resource: http://tissues.jensenlab.org/

Genes (14):
- ERICH3 (glutamate rich 3)
- MYCL (MYCL proto-oncogene, bHLH transcription factor)
- TRPC7 (transient receptor potential cation channel subfamily C member 7)
- AJUBA (ajuba LIM protein)
- MYCN (MYCN proto-oncogene, bHLH transcription factor)
- POU3F2 (POU class 3 homeobox 2)
- NMBR (neuromedin B receptor)
- SLC4A9 (solute carrier family 4 member 9)
- CHL1 (cell adhesion molecule L1 like)
- NMB (neuromedin B)
- SLCO5A1 (solute carrier organic anion transporter family member 5A1)
- ASCL1 (achaete-scute family bHLH transcription factor 1)
- SEZ6L (seizure related 6 homolog like)
- GRP (gastrin releasing peptide)

Gene set: Small_cell_lung_cancer_cell
